# Infections specific to perinatal period

Organism: Homo sapiens
Source: Enrichr library DisGeNET
Set type: genes associated with a disease
Resource: https://www.disgenet.org

Genes (9):
CCL2 CCR5 CXCL8 FCN3 GFAP GPT HYCC1 MBL2 TP53
